# SEM_HAEMATOPOIETIC_AND_LYMPHOID_TISSUE

Organism: Homo sapiens
Source: Harmonizome dataset CCLE Cell Line Proteomics
Set type: cell line
Association: gene-cell line associations by differential expression of genes across cell lines
Measurement: protein expression by mass spectrometry

B-Lymphoblastic Leukemia/Lymphoma cell line (Cancer Cell Line Encyclopedia)

Genes (344):
EIF4EBP1, PLEKHA7, HSPA1L, FYN, DDX11, GCSH, MEA1, TXNDC15, CLK2, TMEM68, POGLUT2, PPP6C, GPR180, ACADSB, NDUFA10, DMAC1, CANT1, COG4, ILF3, ADGRG1, ASS1, RRAS2, COA3, TUBE1, GNG4,
ANKMY2, NIBAN1, TTC13, CD55, ATP1B1, TMCC2, MFSD1, SGCD, CEL, GCLM, PLG, INPP5K, ULK3, ALDH1L1, FDX1, RETSAT, NME4, PLCB1, NFU1, CSRP3, FSTL1, SMURF1, FABP7, GLS, PLEKHA6,
COL11A1, TFAP2A, CPAP, SHANK2, RSRC2, RAB4B, MTNAP1, NIT2, PLPP6, UNG, ATRX, NSUN3, RNF11, TNS1, DAPK3, NHLRC3, SPOUT1, SKP1, PRKAR1B, TCP1, GFPT2, DPP7, PPP2R1B, APLP2, SARS2,
COMMD3-BMI1, DMD, SLC18A1, CDC42EP3, RAP2B, CXADR, RPL18A, DAB2, PSME3, SPAST, CBARP, MORC3, SF3A3, TUBA1C, LIFR, WASL, C1orf52, ARFRP1, CCDC106, CT45A1, IL6ST, SNX9, EGFR, PITX1, RAB11FIP5,
AKTIP, SLC35C1, SLC25A40, DST, NUP155, PPHLN1, GTF2E1, DVL3, VPS18, SLC7A5, FGFR2, GPAA1, TMX1, YARS1, PLPP2, HSPA4L, TGM2, AJUBA, ADAP1, CCDC90B, LRIG1, BCL3, CAMKMT, CCDC32, TUSC2,
SYVN1, FIZ1, SEMA3B, KRT15, FAM169A, RGN, P4HA2, ACADVL, MTPN, LGALS3, LMBR1, KDM6A, MAGI1, PPP1R14C, CLCC1, CD33, CTHRC1, ADO, DKK3, MRPL52, GLO1, ERBB4, GNA11, DERL2, WDR43,
EPHA2, PTER, GFRA1, RNF149, AASDHPPT, C6orf89, EXOSC6, CLUH, TXNRD1, EEF2K, COL7A1, NDFIP2, NOL4, ATPAF1, PI4K2A, CMC2, PAPOLA, AIFM2, FRMD6, CRKL, THOC3, COP1, TPM1, HYI, DOCK4,
TGFBI, DNAJC3, MRPS10, CLU, CIP2A, TTC9, AMIGO2, OXA1L, PPP2R5E, SCN11A, CARD11, MRPL24, NCAPH, HSP90B2P, ERBIN, PPM1E, RIOK2, TBCE, LMO7, IPO13, CCDC51, GDAP1, MRPL13, ALG9, TBL1XR1,
CTSC, C6orf47, LTF, PNKP, GALNT14, RILP, IDH2, KRT16, ATP1A4, UAP1L1, CDC123, NRAS, ILKAP, MYO19, PXMP4, GBA1LP, IVD, TFAP2C, CPNE7, LRRC47, TJP1, RCC1, PPP1R16A, CLDN1, ATL1,
CFI, SH3D19, CNN2, VTI1B, HEXIM1, SLCO3A1, ASPH, IDE, GOLGB1, DDX4, CLCN3, CASK, TPP1, NME7, RPL26L1, EREG, SPOP, TFAM, TMCO1, IST1, NAGLU, DNPH1, EXOSC9, UBAP2L, DECR2,
ATP5PD, SYPL1, TAF5L, MRGBP, IFT54, TTC14, ADGRA3, LSM8, FER, DNPEP, PPIC, STX12, CCDC126, PRKRIP1, SLC15A4, NUP188, BRD3, PPFIA1, BNIP3, GGA3, FIS1, ISCU, PIP5K1A, MED9, B3GNT2,
ITGA3, NID2, APH1A, PTK7, TYW3, L3HYPDH, REXO2, GRHPR, DNAJA3, CES1, NOC2L, FIG4, STARD3NL, UBE2K, MAP4K4, ZFYVE21, BORCS7, PPP1R9A, DAAM1, VWA1, RPS27L, ZXDC, EFNB1, SLC25A20, CUEDC1,
SMC5, LAMA1, STAT5B, PRKCI, EIF2AK2, SIL1, HNRNPLL, TUBB4A, SCEL, SHB, MAPKAP1, YIPF5, MINDY1, PDE5A, PRKCA, DNAJC5, RABAC1, PELO, JUN, TP53RK, FRK, NCAPD3, EEF2, POLR3A, POLE,
SARS1, ADAM15, TXNL4A, LAMB3, ALG8, STAG1, TSPAN9, SPTY2D1, EMD, TRAPPC4, RBX1, DPP4, MTSS1, RBMX, PANK1, MRNIP, ATP5PF, ARMC10, NELFA

Link: https://depmap.org/portal/cell_line/SEM_HAEMATOPOIETIC_AND_LYMPHOID_TISSUE
